Organism: Homo sapiens
Source: Harmonizome dataset GO Biological Process Annotations 2015
Set type: biological process

Genes (7):
- DMRT2 (doublesex and mab-3 related transcription factor 2)
- HES7 (hes family bHLH transcription factor 7)
- LFNG (LFNG O-fucosylpeptide 3-beta-N-acetylglucosaminyltransferase)
- NKD1 (NKD inhibitor of Wnt signaling pathway 1)
- NOTCH1 (notch receptor 1)
- NRARP (NOTCH regulated ankyrin repeat protein)
- PAX3 (paired box 3)

Gene list: regulation of somitogenesis
Any process that modulates the frequency, rate or extent of somitogenesis. (Gene Ontology, GO_0014807)
Link: http://amigo.geneontology.org/amigo/term/GO:0014807
